# dilated cardiomyopathy 1S

Organism: Rattus norvegicus
Source: Alliance of Genome Resources disease annotations
Evidence codes: IEA electronic annotation

A dilated cardiomyopathy that has material basis in mutation in the MYH7 gene on chromosome 14q12.

Associated genes (7):
- Myh13 (myosin heavy chain 13): implicated via orthology, IEA based on Mhc (Dme)
- Myh7b (myosin heavy chain 7B): implicated via orthology, IEA based on Mhc (Dme)
- Myh6 (myosin heavy chain 6): implicated via orthology, IEA based on Mhc (Dme)
- Myh4 (myosin heavy chain 4): implicated via orthology, IEA based on Mhc (Dme)
- Myh15 (myosin, heavy chain 15): implicated via orthology, IEA based on Mhc (Dme)
- Myh3 (myosin heavy chain 3): implicated via orthology, IEA based on Mhc (Dme)
- Myh7 (myosin heavy chain 7): implicated via orthology, IEA based on MYH7 (Hsa), Mhc (Dme)

Identifier: DOID:0110454
Synonyms: CMD1S
Parent terms: is a autosomal dominant disease; is a left ventricular noncompaction; is a dilated cardiomyopathy
